Phenotype: absent embryonic telencephalon
Species: Mus musculus
Database: Mouse Genome Informatics, Mammalian Phenotype annotations of single-gene genotypes
Description: absence of the paired diverticula of the embryonic telencephalon, from which the forebrain develops
Identifier: MP:0013906
Synonyms: absent telencephalic vesicles
Parent terms: is a abnormal telencephalon development

Genes whose perturbation gives this phenotype (7):
- Hacd2 (3-hydroxyacyl-CoA dehydratase 2): Hacd2<tm1b(EUCOMM)Hmgu>/Hacd2<tm1b(EUCOMM)Hmgu> PMID:36693621
- Hhex (hematopoietically expressed homeobox): Hhex<tm1Rbe>/Hhex<tm1Rbe> PMID:10804184
- Lemd2 (LEM domain containing 2): Lemd2<Gt(DD0639)Wtsi>/Lemd2<Gt(DD0639)Wtsi> PMID:25790465
- Mtor (mechanistic target of rapamycin kinase): Mtor<flat>/Mtor<flat> PMID:10079223; Mtor<flat>/Mtor<flat> PMID:11707573
- Otx2 (orthodenticle homeobox 2): Otx2<tm1Sia>/Otx2<tm4Sia> PMID:11820816
- Pcsk6 (proprotein convertase subtilisin/kexin type 6): Pcsk6<tm1Rob>/Pcsk6<tm1Rob> PMID:10809672
- Six3 (sine oculis-related homeobox 3): Six3<tm1Gco>/Six3<tm1Gco> PMID:12569128
